Organism: Homo sapiens
Source: ChEA3, ARCHS4 co-expression library
Content: the 300 genes whose expression follows the factor's most closely across public RNA-seq samples

Co-expressed genes (300):
TCEAL4P1, ZNF799, ELL2P2, ZNF770, MORF4L1, MED15P3, OR5G1P, SRP9, YPEL5P1, OR52V1P, WNK3, RMI1, CXADR, STMN1, CICP3, CBX5, ZNF286A, SRSF6, CCND2, LRRC40, MMS22L, ZNF761, OR10J8P, ZNF91, ETNK1,
SLC25A18, HAT1, EFCAB7, SRSF3, HELLS, HDAC2, TSPAN6, ENTHD1, CSTF1, TBL1XR1, SKP1, SUGT1, IDH1, TCF12, DPYSL2, OR52B4, BNIP3P17, H2BW2, FANCL, ZNF415, SRGAP2B, DCLRE1C, EIF4E, MRPL39, OR12D3,
KRT90P, ZNF93, SMC3, ENAH, NIPA2P5, FNBP1L, MEP1AP4, MSH2, VTA1, TUBE1, RBBP4, RO60, HMGB1, BARD1, MRPL42, TLK1, LRRC49, FAM117B, TAB3P1, NHSL1, LDHB, SPATA31B1P, PTBP2, MARCKS, SAR1A,
TLE5, BAG4, PRDX3, ORC3, PFN2, ZNF195, SOX4, COPS8, ELOVL6, CCDC138, DCAF13, XRCC5, SKIL, NUCB1, GNB1, NAE1, RANBP17, CAPNS1, TRIM59, HSPE1-MOB4, MAD2L1, SNRPCP15, MAP7D1, NREP, MINK1,
RPL12P22, DCTN4, OR5AP1P, CTDNEP1, SUMO1, KIF15, TLN1, CYCSP2, ACTL6A, REC114, DCUN1D4, CTPS2, OR5T2, RBMY1D, AEBP2, MAPK1IP1L, PSMA3, MRPL50, PAIP1, ZGRF1, MAGEB4, SOX11, DLGAP5, FZD3, SLX4IP,
DNM2, CSNK1A1, CALM2, ADNP, SLC35F1, ITGA7, PPP1CB, NR6A1, SNRPE, ACAT2, POGLUT1, ARRDC3, SDF4, PRKACA, SYNC, PPP1R12C, RBM18, CHMP4B, GLYATL1P2, OBI1, ZC3H7B, DTL, ESCO2, ZNF211, HAUS1,
ZNF43, GNAI2, ANKRD36, CACUL1, AASS, BBS12, H2AZ1, IGDCC4, RIOK2, SUPT16H, SZRD1, PAFAH1B2, MOGS, KCNT2, HLTF, SKA2, MORF4L2, TPRXL, PPP6R1, ILF2, TUBA1A, VRK1, DCP2, ZNF627, VPS35,
BTF3L4, ABHD17A, FAM171B, SNRPGP10, ZNF518A, CICP23, FAM234B, ZFAND6, UPF1, ZBED8, VBP1, ZNF887P, ZNF22, BZW1, PRKCSH, DNTTIP2, PLEKHM2, RCN2, SHPRH, LAMP1, ZNF730, SUMO2, CCT8, TMEM259, CENPU,
FDFT1, U2AF2, GTF2E1, SBNO1, CHD7, GRINA, MTF2, ANXA11, CBR4, CD81, GAPDHP34, HNRNPUL1, PARP2, FABP5P4, RAB5C, INPPL1, TCERG1, ATP6V0C, FBRS, PPP1R9B, SUPT6H, G2E3, RAPGEF1, DNA2, PDS5B,
NFE2L1, GNB2, NELFB, GDAP1, GSK3A, LSM12, TMEM33, BAG6, RBM4B, ANAPC13, TMEM209, DVL1, EHBP1L1, RRP15, SKI, MPRIP, CNOT7, ZNF404, PHF6, FANCB, ZNF253, SINHCAF, HIBCH, FER, DNAJC5,
MYH9, ST8SIA1, ATRX, PKN1, CCDC90B, CIC, PNPLA6, ATAD1, ARHGDIA, HPF1, ARID2, TRIM13, ANKRD10, TRBV7-7, TAOK2, NLGN4X, SBF1, LGI4, ZNF649, ERGIC2, SET, TTC3, DAAM1, MARCHF7, RARS2,
RAD54B, PSMB5, N4BP2, ST8SIA2, MSMO1, UBE2W, PSMA5, ZNF614, UBE2N, WDR1, ATXN7L3, BLM, HNRNPL, SH3GL1, NUP35, CENPE, FBXL4, ZNF354A, ATN1, FLII, RSPRY1, KIF1C, NASP, USP17L7, NCOR2

Transcription factor: ZNF443 (zinc finger protein 443)
